Disease: multiple mitochondrial dysfunctions syndrome 4
Species: Homo sapiens
Database: Rat Genome Database disease ontology annotations
Description: A multiple mitochondrial dysfunctions syndrome that is characterized by normal development for the first months of life, followed by progressive loss of motor and social skills with hypotonia, spasticity, and nystagmus, resulting in death in early childhood, and has material basis in autosomal recessive inheritance of homozygous or compound heterozygous mutation in the iron-sulfur cluster assembly 2 gene on chromosome 14q24.
Identifier: DOID:0080136
Synonyms: ISCA2-related condition; MMDS4
Parent terms: is a autosomal recessive disease; is a multiple mitochondrial dysfunctions syndrome
Evidence codes: IAGP association of genotype and phenotype

Genes annotated directly (1):
- ISCA2 (iron-sulfur cluster assembly 2): IAGP from OMIM; IAGP from ClinVar PMID:25539947; IAGP from ClinVar PMID:25741868; 2 more
